Organism: Canis lupus familiaris
Source: Gene Ontology annotations
Aspect: biological process
Evidence codes: IEA electronic annotation

Genes annotated directly: involved in, IEA (9):
GRM7, GRM2, GRM5, GRIK3, GRM8, GRM1, GRM4, GRM6, GRM3

GO term: adenylate cyclase-inhibiting G protein-coupled glutamate receptor signaling pathway
An adenylate cyclase-inhibiting G protein-coupled receptor signaling pathway initiated by glutamate binding to its receptor, and ending with the regulation of a downstream cellular process.
Identifier: GO:0007196
Synonyms: adenylate cyclase-inhibiting G-protein coupled glutamate receptor signaling pathway; inhibition of adenylate cyclase activity by metabotropic glutamate receptor signaling pathway; inhibition of adenylate cyclase activity by metabotropic glutamate receptor signalling pathway; metabotropic glutamate receptor, adenylate cyclase inhibiting pathway; metabotropic glutamate receptor, adenylyl cyclase inhibiting pathway
Parent terms: is a adenylate cyclase-inhibiting G protein-coupled receptor signaling pathway; is a G protein-coupled glutamate receptor signaling pathway
